GO term: centriolar satellite
Species: Sus scrofa
Database: Gene Ontology annotations
Description: A small (70-100 nm) cytoplasmic granule that contains a number of centrosomal proteins; centriolar satellites traffic toward microtubule minus ends and are enriched near the centrosome.
Identifier: GO:0034451
Parent terms: is a cellular anatomical structure; part of centrosome
Aspect: cellular component
Evidence codes: IBA biological aspect of ancestor; IEA electronic annotation

Genes annotated directly (3):
- CCDC57 (coiled-coil domain containing 57): is active in, IBA
- CEP72 (centrosomal protein 72): is active in, IBA
- CSTPP1 (centriolar satellite-associated tubulin polyglutamylase complex regulator 1): is active in, IEA | located in, IEA

Genes annotated directly: located in, IEA (57):
ALDOA, ALDOB, BBS1, BBS2, BBS4, BBS5, BBS9, CCDC112, CCDC61, CCDC66, CENPU, CEP20, CEP63, CEP68, CFAP263, CFAP53, CYLD, DZIP1, EXOC7, FAM184A, FLOT1, FNIP2, IFT74, KATNA1, KIRREL2,
KNSTRN, KRT18, LRRC49, MAP3K11, MCRS1, MIB1, MICALL1, NEK1, NEK6, NR0B1, ODF2L, PARD6A, PATJ, PAX2, PIK3R5, PJA2, PLK1, PRKCQ, PTPN20, RAB11A, RASSF7, SDCCAG8, SPAG5, TBC1D31, TEX9,
TLN1, TMEM63A, TRAPPC14, TRAT1, TTC8, TUBG2, WDR90

Genes annotated directly: is active in, IBA | located in, IEA (11):
SSX2IP, CCDC14, WDR62, ZMYND10, SAXO6, CEP290, C2CD3, PCM1, CCDC18, CCDC13, CEP131
